SPP1
Homo sapiens, miEAA, miRTarBase mature

microRNAs (6):
- hsa-miR-127-5p
- hsa-miR-4262
- hsa-miR-335-5p
- hsa-miR-181b-5p
- hsa-miR-146a-5p
- hsa-miR-299-5p
